miR-302-3p
Mus musculus, TargetScan Mouse

Method: predicted from conserved seed matches in 3' UTRs; 8mer sites are usually the strongest, then 7mer-m8 and 7mer-A1

Predicted targets whose best site is 7mer-1a (49):
- 1700025G04Rik (RIKEN cDNA 1700025G04 gene)
- Arfip2 (ARF interacting protein 2)
- Arhgef3 (Rho guanine nucleotide exchange factor 3)
- Atxn7 (ataxin 7)
- B3gat2 (beta-1,3-glucuronyltransferase 2)
- Caprin2 (caprin family member 2)
- Ccdc6 (coiled-coil domain containing 6)
- Ccdc88a (coiled coil domain containing 88A)
- Cish (cytokine inducible SH2-containing protein)
- Cnot2 (CCR4-NOT transcription complex, subunit 2)
- Dcp1a (decapping mRNA 1A)
- Dcun1d5 (defective in cullin neddylation 1 domain containing 5)
- Dnaaf2 (dynein, axonemal assembly factor 2)
- Eif4e (eukaryotic translation initiation factor 4E)
- Erbb4 (erb-b2 receptor tyrosine kinase 4)
- Fam222a (family with sequence similarity 222, member A)
- Fnbp1l (formin binding protein 1-like)
- Gas2 (growth arrest specific 2)
- Gxylt1 (glucoside xylosyltransferase 1)
- Hcn1 (hyperpolarization activated cyclic nucleotide gated potassium channel 1)
- Ipo7 (importin 7)
- Klf7 (Kruppel-like transcription factor 7 (ubiquitous))
- Mat2a (methionine adenosyltransferase 2A)
- Mbd2 (methyl-CpG binding domain protein 2)
- Med6 (mediator complex subunit 6)
- Mtmr12 (myotubularin related protein 12)
- Pik3ca (phosphatidylinositol-4,5-bisphosphate 3-kinase catalytic subunit alpha)
- Pik3r5 (phosphoinositide-3-kinase regulatory subunit 5)
- Pllp (plasma membrane proteolipid)
- Polr2c (polymerase (RNA) II (DNA directed) polypeptide C)
- Ppp3ca (protein phosphatase 3, catalytic subunit, alpha isoform)
- Ptbp2 (polypyrimidine tract binding protein 2)
- Ptgr3 (prostaglandin reductase 3)
- Ptprf (protein tyrosine phosphatase receptor type F)
- Qser1 (glutamine and serine rich 1)
- Sema3c (sema domain, immunoglobulin domain (Ig), short basic domain, secreted, (semaphorin) 3C)
- Smad9 (SMAD family member 9)
- Socs3 (suppressor of cytokine signaling 3)
- Sox11 (SRY (sex determining region Y)-box 11)
- Sox13 (SRY (sex determining region Y)-box 13)
- Tmem260 (transmembrane protein 260)
- Tnrc6a (trinucleotide repeat containing 6a)
- Tnrc6b (trinucleotide repeat containing 6b)
- Tram1 (translocating chain-associating membrane protein 1)
- Trps1 (transcriptional repressor GATA binding 1)
- Ubl3 (ubiquitin-like 3)
- Wasl (WASP like actin nucleation promoting factor)
- Zfr (zinc finger RNA binding protein)
- Zmym2 (zinc finger, MYM-type 2)

Predicted targets whose best site is 7mer-m8 (380):
Exph5, Camsap1, Mal2, Adamts18, Nr4a3, Syap1, Irf9, Zbtb41, Pcdh7, Igf2bp1, Tbc1d20, Tbl1xr1, Nr2c1, Mmp24, Galnt7, Hs3st4, Zdhhc20, Kctd16, Col17a1, Fgf16, Zbtb11, Pou6f1, Slitrk3, Papola, Calm1,
Zbtb47, Rassf2, Ccnd1, Gab2, Rbpj, Mtus1, Vldlr, Cmtm4, Cdc25b, Noto, Cdca7, Musk, Mfn1, Smtnl2, Frk, Dennd5b, Slc16a9, Ezh1, Zbtb37, Lcor, Purb, Fzd10, Ocrl, Flt1, Cacul1,
Prdm16, Phf6, Itfg1, Baz1a, Ednrb, Rgl1, Polk, Mink1, Lrp8, Lefty2, Med28, Kif3b, Tlcd3a, Jazf1, Nol7, Carnmt1, Acvr1c, Zfp385a, Trak1, Zfp507, Arhgap26, Lypd6, Kcnk10, Dnaja2, Pax5,
Rnf150, Map3k2, Tet2, Inhba, Dtnbp1, App, Tfap4, Nsd1, Irs1, Slc43a2, Rictor, Sptlc1, Rapgefl1, Nt5c3, Kpna1, Arhgef17, Hnrnpa2b1, Nrdc, BC037034, Ikzf2, Pcgf5, Kmt5b, Tet1, Adcy7, Itga3,
Cdh4, Pole3, Tmc6, Stx11, Tubg1, Zfp618, Rnf6, Vkorc1, E2f2, Tmx1, Prdm8, Fam168a, Grhl2, Cdh2, Prdm4, Creb3l2, Xylt1, Suz12, Zfp597, Rgmb, Slc22a23, Kpnb1, Fsd1l, Slc24a3, Jade2,
Ss18l1, Cdkn1b, Add1, Onecut1, Fgd5, Ddx3x, Usp24, Ccnd2, Cux1, Lhx6, Mknk2, Prrc1, Ap3m1, Mtmr3, Vgll3, Arl4c, Zfp800, Med12l, Mkln1, Arid4a, Ankrd52, Fat3, Rubcn, Zfp462, Eif5b,
Kmt2a, Rbfox1, Dennd1b, Ppp6c, Zfp367, Ptpn4, Gatad2b, Fndc3a, Mast3, Cnot6, Ppp2r3a, Rabgap1, Zfpm2, Rabep1, Wapl, Mkrn1, Ptpn21, Napepld, Arhgef7, Arf1, Cfl2, Rasal2, Orc4, Ginm1, Fgd4,
Ankfn1, Ptprd, Gm13090, Sp9, Armc8, Dennd5a, Ano6, Camk2n1, Gins2, Lif, Fgf10, Mecp2, Ppargc1b, Crebrf, Yod1, Msantd3, Pabir1, Usp42, Bend4, Bhlha9, Ube2b, Klhl18, Pkn2, Rock2, Corin,
Dpp4, Rps6ka1, Nova1, Zranb1, Snx17, Ddhd1, Mex3c, Rfx7, Trim71, Ttc9, Kif26b, Irf2, Aebp2, Mbnl3, Rsbn1l, Smarcc2, Ubr3, Rb1cc1, Entpd7, Ggcx, Lratd1, Map3k14, Cers6, Cyb561d1, Atad2,
Itga9, Tax1bp1, Rtn4, Tgfbr2, Sav1, Cpd, Arnt2, Clock, Ret, Pbx3, Glis3, Swt1, Ppfia2, Unk, Ubxn1, Gm5819, Itk, Tardbp, Lrit1, Asf1b, Zbtb44, Ube2q2, Srsf12, Hivep3, Nhlrc3,
Fbxw11, Magi3, Tshz3, Unkl, Acbd5, Fyco1, Vsx1, Smim20, Wnt9b, Mdga2, Pan3, Tet3, Mnt, Plxna1, Ankrd12, Nek9, Etv1, Mrtfb, Slc6a9, Znfx1, Kmt2e, Rbfox2, Elovl6, Hcn4, Cyp26b1,
Nhsl3, Epas1, Wdr26, Il1rapl1, Rab22a, Esr1, Ythdf3, Emx2, Lamp3, Rbl1, Drgx, Pak5, Slc9a7, Cc2d1a, Ism2, Cdk19, Ppp1r2, Uhmk1, Pwwp3b, Dnajc13, Cramp1, Rdx, Gdf11, Otud7a, Pak3,
Tex261, Zbtb43, Syt10, Rxrb, Wdr1, Phc3, Nme1-nme2, Epha2, Tiparp, Otc, Wdr37, Tox, Mex3a, Zfp46, Bach2, Macroh2a1, Snx21, Rock1, Vps26a, Zfyve26, Ubn2, Dll4, Atf6b, Tent5c, Nme2,
Crtc2, Jak1, Crot, Reep1, Tln1, Bend3, Agfg2, Celf2, Sox6, Tbcel, Cadm2, Tnfaip1, Aqp2, Ntn4, Atp2b2, Plxdc2, Fam13c, Jpt1, Atf2, Hip1, Trp53bp1, Pgbd5, Ubxn8, Arhgef9, Fmn1,
Kcnh7, Sik1, Derl2, Cdkn1a, Lefty1, Rc3h1, Zdhhc8, Senp1, Sass6, Pip4k2a, Micall1, Zfp804a, Creb5, Opcml, Letmd1, Agps, Ldoc1, Myrf, Rgma, Slc25a40, Sirpa, Abca1, Snx8, Kirrel1, Dusp3,
Vash2, Ebf2, Cirbp, Ssr1, Nr2c2

Predicted targets whose best site is 8mer (98):
- Sp1 (trans-acting transcription factor 1)
- Arfgef3 (ARFGEF family member 3)
- Marchf1 (membrane associated ring-CH-type finger 1)
- Lancl3 (LanC lantibiotic synthetase component C-like 3 (bacterial))
- Scarb2 (scavenger receptor class B, member 2)
- Plxnc1 (plexin C1)
- Hif1an (hypoxia-inducible factor 1, alpha subunit inhibitor)
- Rac1 (Rac family small GTPase 1)
- Mterf2 (mitochondrial transcription termination factor 2)
- Dync1li2 (dynein, cytoplasmic 1 light intermediate chain 2)
- Mfap1a (microfibrillar-associated protein 1A)
- Rpl8 (ribosomal protein L8)
- Mef2c (myocyte enhancer factor 2C)
- 2410002F23Rik (RIKEN cDNA 2410002F23 gene)
- Esrrb (estrogen related receptor, beta)
- Acsl5 (acyl-CoA synthetase long-chain family member 5)
- Map9 (microtubule-associated protein 9)
- Nhsl2 (NHS like 2)
- Cdk5r1 (cyclin dependent kinase 5, regulatory subunit 1)
- Tmem74 (transmembrane protein 74)
- Picalm (phosphatidylinositol binding clathrin assembly protein)
- Lmo3 (LIM domain only 3)
- Amotl1 (angiomotin-like 1)
- Cnot6l (CCR4-NOT transcription complex, subunit 6-like)
- Gdf7 (growth differentiation factor 7)
- Olfm3 (olfactomedin 3)
- Cdk15 (cyclin dependent kinase 15)
- Ash1l (ASH1 like histone lysine methyltransferase)
- Fign (fidgetin)
- Wnt5a (WNT family member 5A)
- Mob1b (MOB kinase activator 1B)
- Lox (lysyl oxidase)
- Slco3a1 (solute carrier organic anion transporter family, member 3a1)
- Il6st (interleukin 6 signal transducer)
- Dcps (decapping enzyme, scavenger)
- Slc6a20b (solute carrier family 6 (neurotransmitter transporter), member 20B)
- Fktn (fukutin)
- Slc5a3 (solute carrier family 5 (inositol transporters), member 3)
- Gm10176 (predicted gene 10176)
- Rap1a (Rap1a member of RAS oncogene family)
- Stx19 (syntaxin 19)
- Tom1l2 (target of myb1-like 2 (chicken))
- Zrsr1
- Rtn1 (reticulon 1)
- Mfap1b (microfibrillar-associated protein 1B)
- Vangl2 (VANGL planar cell polarity 2)
- Pou4f1 (POU domain, class 4, transcription factor 1)
- Klf8 (Kruppel-like transcription factor 8)
- Htr2c (5-hydroxytryptamine (serotonin) receptor 2C)
- Plag1 (pleiomorphic adenoma gene 1)
- Dlg3 (discs large MAGUK scaffold protein 3)
- Zfp654 (zinc finger protein 654)
- Med13 (mediator complex subunit 13)
- Spred1 (sprouty protein with EVH-1 domain 1, related sequence)
- Slc38a2 (solute carrier family 38, member 2)
- Usp3 (ubiquitin specific peptidase 3)
- Septin2 (septin 2)
- Samd12 (sterile alpha motif domain containing 12)
- Foxo3 (forkhead box O3)
- Bmp2k (BMP2 inducible kinase)
- BC005624 (cDNA sequence BC005624)
- Zbtb20 (zinc finger and BTB domain containing 20)
- Kcnb1 (potassium voltage gated channel, Shab-related subfamily, member 1)
- Kbtbd8 (kelch repeat and BTB (POZ) domain containing 8)
- Dapp1 (dual adaptor for phosphotyrosine and 3-phosphoinositides 1)
- Pappa (pregnancy-associated plasma protein A)
- Gpr137c (G protein-coupled receptor 137C)
- Daglb (diacylglycerol lipase, beta)
- Cxxc5 (CXXC finger 5)
- Nfia (nuclear factor I/A)
- Taf7 (TATA-box binding protein associated factor 7)
- Acot13 (acyl-CoA thioesterase 13)
- Rarb (retinoic acid receptor, beta)
- Mtf1 (metal response element binding transcription factor 1)
- Adcyap1 (adenylate cyclase activating polypeptide 1)
- Xiap (X-linked inhibitor of apoptosis)
- Arid4b (AT-rich interaction domain 4B)
- Mtx2 (metaxin 2)
- Stxbp5 (syntaxin binding protein 5 (tomosyn))
- Adamtsl3 (ADAMTS-like 3)
- Ralgps2 (Ral GEF with PH domain and SH3 binding motif 2)
- Arf6 (ARF GTPase 6)
- Ankrd13b (ankyrin repeat domain 13b)
- Zbtb21 (zinc finger and BTB domain containing 21)
- Mbnl2 (muscleblind like splicing factor 2)
- Nhlrc2 (NHL repeat containing 2)
- Srsf3 (serine and arginine-rich splicing factor 3)
- Vamp3 (vesicle-associated membrane protein 3)
- Igsf6 (immunoglobulin superfamily, member 6)
- Cd226 (CD226 antigen)
- Atg7 (autophagy related 7)
- Rab27b (RAB27B, member RAS oncogene family)
- Zbtb26 (zinc finger and BTB domain containing 26)
- Etnk2 (ethanolamine kinase 2)
- Tom1l1 (target of myb1-like 1 (chicken))
- Usp46 (ubiquitin specific peptidase 46)
- Prc1 (protein regulator of cytokinesis 1)
- Osbpl8 (oxysterol binding protein-like 8)
